Set: PMC8384902-mmc3.xlsx-MS From ASCL1 co-IP-GENE Symbol ASCL1
Species: Homo sapiens
Database: Enrichr library Rummagene transcription factors
Study: PMC8384902
Set type: gene sets mined from supplementary tables of open-access papers
Resource: https://rummagene.com/

Genes (279):
RPSA, HSPA8, DLAT, CCT8, H2AZ1, ACIN1, H1-5, TCF12, SMARCB1, MCM7, NUMA1, PHF2, TCF3, ATP5F1B, RPS13, HNRNPCL1, MAP1B, RPL13, CPSF7, FLOT2, ACAT1, RPL24, SRSF3, CLTC, SF3B1,
NCBP1, DEK, GATAD2B, RPL9, HDAC2, RPS3, TUBA1A, H1-10, RPS4X, HBA1, RBM28, RBMX, H1-4, GTPBP4, LMNA, GTF2I, MATR3, SF3B2, RPN1, FLNA, HSP90AB1, SF3B3, EIF4A3, MYH10, MACROH2A1,
RPLP0P6, IMMT, PKM, GSTP1, RPS18, DDX18, MAGOH, KPNB1, MYL12A, SRSF7, NKX2-1, HSP90AA1, DHX15, CKB, LMNB2, NCOA5, RUVBL2, SRSF1, VCP, TCF4, PARP1, HCFC1, TRA2A, ADNP, SRM,
RCC1, GTF3C4, HSPD1, MACROH2A2, HNRNPA2B1, DHX9, HSD17B4, HNRNPR, MTA2, RACK1, HSP90B1, CPSF1, RBM39, UBB, HNRNPC, H2BC13, LAS1L, DNM1, THRAP3, PABPC1, NOP56, RCC2, SMC1A, ILF2, SMARCA5,
CSE1L, ILF3, SMARCC1, XRN2, EBNA1BP2, PC, SEPTIN11, CHTOP, ATP5F1A, TBL3, SSBP1, DDX23, IRF2BPL, RBM4, BUB3, SF1, HNRNPU, LIG3, TUFM, HNRNPCL2, RPS9, VDAC2, THOC2, CFL1, KHSRP,
SMARCC2, RUVBL1, TUBB2B, SUPT16H, SFPQ, HSPA9, PROX1, CANX, MYL6, TOP1, FYTTD1, EIF4A1, SNRPA1, PRPF6, SNRPB, BANF1, HP1BP3, CBX3, HNRNPK, RALY, TUBB4B, LRPPRC, DDX17, RPL18, HNRNPA1L3,
HNRNPH1, RPSA2, U2AF2, PRDX1, THOC1, SMC3, PHB2, RBBP4, HNRNPA1L2, PES1, KPNA2, TRA2B, SMU1, SCAF4, HNRNPD, RPS14, TARDBP, CDC5L, DDX6, XRCC5, SRSF2, HBA2, CHCHD3, RNPS1, FUBP1,
DDX3X, HSP90AA4P, PABPC3, RPL31, SRSF9, RPL4, NOP58, SMARCA4, CKMT1B, RBM25, MYL12B, RPS10, RBM15, ELAVL1, EZR, RPS16, HNRNPCL4, KHDRBS1, HNRNPL, BCAS2, HSPA5, ASCL1, LBR, DDX5, HNRNPF,
VDAC3, HNRNPUL2, PPIA, NONO, HSP90AB3P, XRCC6, RPLP0, HSPA1A, DKC1, RPS17, XAB2, GLYR1, RBM14, RPS15A, PHB1, PTBP1, RAD21, PRDX2, ADAR, HSP90B2P, SMARCE1, TOP2A, EEF2, SRSF6, RPL7,
PABPN1, MYO1D, EWSR1, SAFB2, HNRNPM, YBX1, DDX39B, EPB41, NUP93, ZNF326, RPS8, EEF1G, CBX5, FLOT1, FBL, ARF3, MTA1, TRIM28, MTREX, SRSF8, LIMA1, RPL6, CPSF6, CKMT1A, EFTUD2,
RBFOX2, NPM1, MYH9, DDB1, RBM14-RBM4, TMEM33, SF3A1, HNRNPA1, RACGAP1, DDX21, PNN, SMARCD1, H2AC8, TUBB, DBN1, BCLAF1, H2AC4, PGK1, SEPTIN9, SAFB, LMNB1, PCBP2, SSRP1, DPF2, HNRNPH3,
RAN, NUCLEOLIN, NOP2, GAPDH
